Organism: Bos taurus
Source: Gene Ontology annotations
Aspect: biological process
Evidence codes: IEA electronic annotation

Genes annotated directly (1):
- SCN11A (sodium voltage-gated channel alpha subunit 11): involved in, IEA

GO term: behavioral response to formalin induced pain
Any process that results in a change in the behaviour of an organism as a result of a formalin pain stimulus.
Identifier: GO:0061368
Parent terms: is a behavioral response to chemical pain
